Organism: Homo sapiens
Source: ChEA3 tissue library, hematopoietic
Content: genes co-expressed with the factor in samples of this tissue

Co-expressed genes (300):
FBN2, TENM3, SEPTIN10, SLIT2, COL4A6, LYPD6, WLS, AMOTL2, TNC, GJA1, ISM1, PODXL, FLRT3, SH3PXD2B, RGMB, ERRFI1, PRTG, CDH11, SERPINH1, SP6, SALL1, BMP4, SLCO2A1, EPHA2, FBXL7,
SOX9, HAND1, RPRM, LRIG3, COL11A1, SOX17, TEAD1, EVX1, ADAMTS12, ACTC1, HAPLN1, LIN28A, MATN3, CST1, FN1, SPRY4, BAMBI, SHISA6, KRT8, CST2, RND3, MYO1B, CLDN6, SP5, COL5A2,
DIO3, KITLG, TWIST2, COL5A1, ADORA1, LRRN1, DAG1, ITGB1, PERP, SFRP2, ITLN2, DAB2IP, FTH1P2, LAMC1, NKX1-2, MMP14, SYTL5, GPR37, DSP, PITX2, AC008522.1, APLNR, CDX2, AHNAK2, KRT16P2,
CAV1, LRRC15, KRT18, FIBIN, CEP170B, GATA6, OR7E101P, CCKBR, MYL7, STC1, EFS, MMP3, IRS1, ITGAV, KCNMA1, FSTL1, CNOT12, IRS4, TEAD2, CD276, SYT7, PEG10, FSCN1, EGFR, NES,
ZIC3, COL26A1, KIRREL1, FREM2, KRT16P1, RSPO2, CST4, ARHGAP40, SCARA3, CFC1B, VEGFC, GPRC5B, MRGPRF, SNAI2, SNX7, SEMA3F, SERPINE2, ARMCX2, FAT1, FHOD3, BDKRB2, TFPI2, PTPRU, CLDN11, WNT5A,
MYOF, SLC39A2, DKK3, PCDH18, LHX1, NT5E, FTH1P15, ANO4, FBLN2, ANGPTL2, MAGEB17, LTBP2, FKBP10, ANTXR1, TFAP2A, GPC1, FCGR2A, ANKRD1, KLHL4, CSF3, SNPH, CGNL1, LAMB1, PLXNA1, CRABP2,
NCKAP1, PFN2, COL6A1, KRT16P3, OSMR, PTPN21, ITPR3, SHISA3, CAMSAP3, NLGN2, COL4A1, RPS6KA2, PCDHGB7, OR5H5P, MXRA5, HAS2, ALPK3, DISP3, TPBG, CCN1, FBN1, EPS8L2, APP, MRC2, DCBLD2,
NTS, EMX1, CLMP, LPAR1, EPAS1, AFDN, SPSB1, COL1A2, TRABD2B, PTPRG, PCBP4, PPP4R4, NIBAN2, DLG5, FLT1, COL4A2, RP11-235P11.1, EXT1, GATA4, SMARCA1, GPC6, COL3A1, GLIS1, TBX15, ITGB5,
NUAK1, RSPO3, SMAD6, HMGA2, ZCCHC24, TRAM2, GLIS2, KRT19, LRP1, PTGFR, GNG12, SHC1, PRRX1, HTRA1, CACNA2D2, PCDHGC5, HSPB8, MMP1, PXDN, PCOLCE, RP11-93H12.3, HOXC10, ADAMTS6, HEY2, LOXL2,
SPATA18, CLIC4, BCL9L, ITGA3, CDC42BPB, PTPN14, FLNC, FST, CDH2, SMIM10L2B, PPL, TBXT, PCDHGA12, IGFBP6, BMP2, PHLDA1, RRBP1, LOXL1, PRR9, GPC4, LAMA1, PCDH1, TMEM54, SIAE, MXRA8,
RHOBTB3, MMP2, TMEM171, MAP1B, NLRP3P1, CFC1, NFE2L1, SIPA1L2, ELOVL4, RAPH1, MET, GPR39, COL16A1, FJX1, SBSN, TGFB2, AGRN, EPB41L1, CCN4, MMP15, SH2D5, COL13A1, PDGFRA, ADGRL2, WNT5B,
DBN1, C1QL1, PCGF2, CLCA2, MYO10, CD248, P3H2, RAB25, CDS1, ANLN, FGF19, CA12, IRX2-DT, IL6, CAMSAP2, RCN1, NBL1, CHPF, ARHGEF16, CAP2, ADAMTS1, SIX2, CXCL6, COL6A3, ADGRF4

Transcription factor: GLI3 (GLI family zinc finger 3)
